Organism: Drosophila melanogaster
Source: FlyEnrichr library GO Biological Process 2018
Set type: genes annotated to a Gene Ontology biological process

Genes (30):
- Adar (Adenosine deaminase acting on RNA)
- AGO1 (Argonaute-1)
- BCAS2 (BCAS2)
- cbc (crowded by cid)
- Cpsf160 (Cleavage and polyadenylation specificity factor 160)
- Cpsf5 (Cleavage and polyadenylation specific factor 5)
- Dis3 (Dis3)
- Dis3l2 (Dis3 like 3'-5' exoribonuclease 2)
- Edc3 (Enhancer of decapping 3)
- Ge-1 (Ge-1)
- gw (gawky)
- Ire1 (Inositol-requiring enzyme-1)
- Lsm10 (Lsm10)
- Not1 (Not1)
- Not10 (CCR4-NOT transcription complex subunit 10)
- Not11 (CCR4-NOT transcription complex subunit 11)
- Not3 (CCR4-NOT transcription complex subunit 3)
- Pcf11 (Pcf11 cleavage and polyadenylation factor subunit)
- Pop2 (Pop2)
- Psi (P-element somatic inhibitor)
- Rai1 (Rat1 Interacting Protein 1)
- Rbp4 (RNA-binding protein 4)
- Rcd-1 (Required for cell differentiation 1)
- Rga (Regena)
- SLIRP2 (SRA stem-loop interacting RNA binding protein 2)
- spt4 (spt4)
- Spt5 (Spt5)
- su(f) (suppressor of forked)
- tra2 (transformer 2)
- twin (twin)

Set: mRNA metabolic process (GO:0016071)
